# Zeb1 (zinc finger E-box binding homeobox 1)

Organism: Mus musculus
Source: TransmiR v3, ChIP-seq

Level 1: binding at a predicted promoter (1):
mmu-mir-101c
